# Epiretinal Membrane

Organism: Homo sapiens
Source: Harmonizome dataset DisGeNET Gene-Disease Associations
Set type: disease
Association: gene-disease associations curated from genetic association studies
Measurement: genetic association by data aggregation from genome-wide association and other genetic association studies

An epiretinal membrane is a thin sheet of fibrous tissue that can develop on the surface of the macular area of the retina and cause a disturbance in vision. An epiretinal membrane area can develop on the thin macular area of the retin. An epiretinal membrane is also sometimes called a macular pucker, premacular fibrosis, surface wrinkling retinopathy or cellophane maculopathy. (Human Phenotype Ontology, HP_0100014)

Genes (96):
FANCF SMN2 PIK3CG IL2RB ABCB1 CUX1 PLXDC1 MET TRNT1 VIT SMN1 NGF RELA GDNF TNFSF10 CALR MDM2 UPP1 NFKB1 KCNIP3 IFNG TIMP1 PIK3CB ETV5 POSTN
MMRN1 EMP2 HCLS1 EDN1 PTPRC NF2 KHSRP HMGB1 IL6 TIMP3 SNAI1 IL17A HGF HLA-A NAA15 PVR THBS1 SP1 CAT MYO7A APLN PSIP1 TCF3 KCNMA1 RPE
CCN2 PLXNA2 GFRA2 CALCR MAP1B TNFRSF1B APC UPRT EPO SLC6A8 TNF FN1 WNK1 GFAP GLI1 PIK3CD SOX2 GH1 TP53BP2 USP9X TGFB2 IGFBP3 GORASP1 PPM1D SORL1
GFRA1 APLNR CD34 MGP CCN1 IGF1R VEGFA AMD1 TGFB1 PLG FGF2 PML PIK3CA EDNRB LGALS1 SIGLEC7 SYT1 SPARC BDNF NLRP3 TNFRSF10A

Link: https://www.disgenet.org/browser/0/1/0/C0339543
